FES (FES proto-oncogene, tyrosine kinase)
Homo sapiens, KEA3, The Kinase Library library

Content: substrates predicted from peptide-array kinase motifs

Predicted substrates (74):
DOK3, LYN, CYP19A1, FCRL3, TBK1, PKP4, DAPP1, MPIG6B, VPS35, MKI67, RABGAP1L, UBE2E2, ARAP3, INPPL1, ARHGEF2, GTF2E1, CHD1, LCK, PLCL2, VAV1, PDGFRB, UBE2E1, U2SURP, CD244, ABL1,
RET, ELP3, CD7, SNRNP200, PDCD4, ANKLE2, SSBP3, UBE2E3, GCSAM, KMT5A, GAPDH, ZCCHC3, SIPA1L1, NYAP2, CPLANE1, SRC, DAB1, PALS1, FYB2, LSM14B, CHN2, LY6G6F, FAF2, TWF1, TEX2,
EZR, PTPRH, NKRF, CHERP, STING1, SCARF1, PTPRB, CHD2, GIT1, EEIG1, VAV2, FCRL4, PI4KA, ARHGAP33, PLXNB1, ARHGEF1, MIDEAS, TOM1L1, EIF4A3, DPH6, YES1, SKAP1, PTPRJ, PIK3AP1
